Disease: thrombophilia due to protein S deficiency, autosomal dominant
Species: Homo sapiens
Database: GenCC gene-disease validity submissions
Identifier: MONDO:0012868

Genes (1):
- PROS1 (protein S): definitive (semidominant, Ambry Genetics); definitive (autosomal dominant, Ambry Genetics); strong (autosomal dominant, Genomics England PanelApp); strong (autosomal dominant, Labcorp Genetics (formerly Invitae)) PMID:9241758 PMID:9746774; 1 more
